# resistance to chemicals: decreased (sodium)

Organism: Nakaseomyces glabratus CBS 138
Source: Candida Genome Database phenotype annotations

Genes whose perturbation gives this phenotype (1):
- ENA1: null, haploid, classical genetics PMID:20942808

Parent terms: is a resistance to chemicals: decreased
